# ZNF701 (zinc finger protein 701)

Organism: Homo sapiens
Source: TFLink, small- and large-scale evidence

Targets (2857):
CCDC62, ATP2B1, AP2B1, SYBU, CREBL2, TLN1, ARMC2, FMC1, PNLIPRP1, WDR45B, SETDB1, ARAP2, KCNC3, PSMD6, TRIM52, SHOC2, CDH24, CENPP, ARMC1, UBR5, DTNA, VTA1, CCNP, DMAP1, ITPRIP,
SH3TC1, CLN6, RPEL1, ZBTB33, CHKA, PCBP2, PBDC1, MCM3, AGO2, CDK17, POLDIP2, FCHSD2, MED22, FHIP2A, RER1, CLCN3, YEATS2, FOXJ2, SLC4A2, PLEKHO2, MVP, FBXW11, BMERB1, ZBTB45, SF3A3,
MRPL55, DUSP23, CTDSP1, TIGD7, P4HA1, SRP72, XRCC3, MARCHF7, ZNF689, DNAJC24, RBL2, ATG16L2, NUFIP2, RBM15, EIF1B, CHD9, ZBTB6, YTHDF1, MCCC2, MCMDC2, CDC14A, HSD17B6, LRATD2, ESRRB, PPM1D,
EFHD1, RAB3C, GOLGA7B, ZNF329, RNPS1, CCDC125, VMA12, PIP5KL1, TTC4, CENPN, RAB3IP, DYRK3, ITSN1, GCLM, TRIL, C1orf159, SLC39A3, HOOK2, PSORS1C1, CAMSAP1, E4F1, AMOTL2, EIF4A3, RGS5, RELT,
CLPP, PPP2R2D, TMX4, RUBCN, ADGRV1, COMTD1, NADK, GSAP, ATG9B, TMEM230, TRIM4, CDC26, SNX4, EXOC5, PNPLA1, LIMD1, BCL7B, EIF3G, RBM45, GNG10, TAF3, ANXA2, AKAP11, IQSEC1, FOSL2,
IRF9, PGM2, METTL9, NSD3, DUSP16, SLC16A6, SLC16A2, TSFM, LRFN2, ZDHHC18, CLNK, STRADB, API5, NKAP, NSL1, ZNF292, EPS8L2, FAHD1, RAB7B, GIGYF1, ADAT2, GSPT1, SRRM1, ACCS, GORASP1,
WDR11, MNMIP1, TSSC4, PIGO, MRPS31, EGR1, NR2C1, SLC50A1, CDC73, SOWAHC, ADPRHL1, ZNF423, RPL36, BMP7, SPEF1, NDUFB6, NTHL1, TGFA, IPO4, NAT10, TMC7, INTS14, MED18, ABCD1, PSMD12,
ARID1A, ADPGK, AKAP13, HOXA6, PPIP5K2, REPS1, SRRM3, MITD1, MTDH, CD22, ENPP3, MICU1, CCDC192, ABCD4, PRR13, CNOT11, UNC50, NUTF2, GLB1L, GPHN, SCAND1, CARD14, MFF, IRX5, MAP3K11,
ERLEC1, BMPR2, PROM2, TBKBP1, DNAJC21, NFKBIA, DNAJC25-GNG10, GAS7, ZSCAN30, ACAD8, DDR1, SLC16A14, MAPK1, NKAIN4, GFPT1, GABPA, ZNF8, SPECC1, SHOX2, MRPL21, TESMIN, NAB2, KAT6A, NUP205, TEX9,
PTPRH, IL27RA, KLF4, CENPQ, STX18, ACAN, PPP4R3B, AHNAK, RRN3, RAB26, KANSL3, TBL1XR1, PRICKLE4, RHPN2, SALL2, NAA20, PPP6C, RETREG1, CDK5RAP1, SAE1, VEGFA, KBTBD7, LSS, IL11, MAVS,
ARFGAP2, RNF168, TFF3, TSNARE1, HPSE, TMED7, HTRA2, MICAL1, HLA-DMA, TSPAN13, TMEM250, JADE3, INTS12, SLC66A3, SEH1L, CHMP4B, POLR2M, METTL26, PPARD, SHARPIN, FBXO27, UACA, MPZL2, GPR37, MED14,
GANAB, DST, C15orf40, VAPB, INKA2, NINL, ZIC4, HNRNPLL, IST1, ZMAT3, STX16, MTLN, CALB1, PIM1, SEMA5B, TFE3, DIP2A, FNDC3A, MAPK8, IKZF5, RRP8, CYB561D1, PLBD2, ZNF26, WDR25,
PIGB, PRSS22, SLC39A1, GAR1, ECI2, NAPA, TFAP2A, TSLIG3C, ACADM, CAPN7, SLC24A1, FERMT2, S100A10, AZIN1, ZNF609, COQ5, U2SURP, TBPL1, NECTIN4, PRRT1B, NECTIN2, DNAJC25, RAF1, CFAP45, PPP1R26,
NUS1, SYTL5, TMEM50B, TDRKH, LONP2, LRRC56, LRIG3, EIF2AK2, ERLIN1, ALG3, RBM25, HECTD4, ZCCHC10, POLM, ZNF554, DET1, RFX3, ALDH3B2, TRIM36, CHRD, TMEM105, STMN3, SFXN5, SHANK2, ATAD5,
RNF145, HNRNPAB, PARL, SOS1, SMNDC1, TCF12, NMT1, SALL4, ARRDC2, TC2N, PFDN4, RETSAT, SPTBN4, FLOT1, CNP, RBM27, MEST, ZSWIM6, ADGRE5, COMMD2, DCLK2, NOC3L, PLA2G4B, CFAP52, ESRP2,
BRK1, TMEM94, MRPL36, EPRS1, FANCC, KIF15, RHOF, SAMD4A, SRP9, TAF1C, POLR1G, NMI, RPS28, CDC42BPG, AHCYL1, CLUH, SBK2, FKRP, IKZF2, SP3, GNAQ, SYS1-DBNDD2, SPTB, ZNF250, SLC19A1,
CSTF3, IL5, ELK1, FBXO38, MRPL16, SCRIB, RBBP8, ZFP14, SLC33A1, CDC20, CFAP418, FBXO6, AGAP3, AURKAIP1, SUPT4H1, PPP1R13L, DYNC1LI1, C9orf43, COXFA4L2, ADGRF4, RGCC, FGF22, ACOT7, HTD2, RPL10A,
PPL, TCF7L2, OSBPL10, CFAP298-TCP10L, ANKRD36, UBL4A, GOSR1, CNPY4, KIF2C, PITPNM2, AP3S1, SLC44A2, ZNF354C, WBP4, PFN4, GHRHR, ITGA3, ANAPC16, GADD45B, CERCAM, ATP8B2, PRPF4, SH3D19, TRIB1, KIAA1143,
GEMIN5, SNAPC2, MGME1, LMNB1, CLTC, MDH1, CSNK1D, AARS2, CHST15, PRPF18, ZNF879, ZC2HC1C, SLITRK6, DYNLL1, IQCK, CELSR1, CAPN13, KREMEN2, LCK, ETS2, NSG2, LRRFIP1, HMGA1, LRATD1, BOD1,
CHD3, PEX11B, WNT11, SATB2, H2BC5, CPEB3, CHLSN, ECE2, GAS1, SNRNP27, BTRC, CMYA5, BCKDK, KEAP1, DNAJC5B, TMEM120A, COG1, DDX59, GPRC5A, DHX16, PDXK, DNALI1, SQSTM1, BRME1, TBX3,
UBTF, BLOC1S5-TXNDC5, COX16, ARK2N, ATXN7, VPS25, THYN1, COG3, BRIX1, NT5DC3, RIBC2, PPP2R5A, SNRPD1, LAMTOR5, DYNC2I2, PURA, COL23A1, CUL2, B4GALT1, DOP1A, CATSPERE, ZNF764, HCFC1, RAG1, IL2RB,
MAD2L1BP, ZNF433, CDCA2, CFL1, AMER1, CSAD, MMADHC, ADGRB2, ZCCHC4, MAPK6, CD164, PDGFB, ERP27, ADAM15, BCAR1, DNASE1, RABGAP1L, PRXL2C, TAB1, FAM174C, GLCCI1, BAIAP3, HADHA, HMCN1, ADAM17,
SYMPK, MYPOP, C6orf141, DTYMK, WASF3, GID8, MBOAT1, RPL31, FEM1B, NCOA3, ANAPC5, ZNF687, KRTDAP, CYP4B1, LSM14B, PIGL, ASCC1, TRIM47, RPL39L, TBC1D8, SLC41A2, TCP1, ZDHHC23, HMOX2, ADAM22,
COA5, GTF3C3, SLC27A5, IRX4, MAP3K13, PRSS27, IL6ST, ALOX5, HERC4, VDAC2, RFXANK, YBX3, GLIPR1L1, LRFN4, NR1D1, LEO1, SETD5, BMS1, RPS7, TAF6, URGCP-MRPS24, GPNMB, ITGB2, LYSMD3, DUSP6,
ST6GALNAC2, BNIP2, PLK2, AP1M1, SPHK1, SLC25A51, CRBN, NME1, PUM1, SFI1, KCNV1, SYNPO, MTHFD2, KRABD3, BASP1, ASPH, P3H2, PCDH8, H2BC18, SGCA, E2F6, KRT8, TMED2, FZD2, SLC2A10,
PROSER2, SMIM20, RPL29, EMC4, ATR, TAT, PDSS1, RAB8A, TRMT2A, SMURF2, MEAF6, STK40, DIABLO, LMBR1, HIP1, TUT1, ZNF569, DYNLRB2, ERMARD, PLCG2, BCAR3, WDR36, ARID4B, CD151, STX3,
SPNS1, CDH3, KLHDC2, DDX1, PRELID3A, INHA, MAPK14, PROSER1, PSCA, TMEM208, SLCO4A1, PCED1B, CUEDC2, CD59, INTS10, ZNF451, DYNC1I1, DAP, POLR2J3, STAMBPL1, ABTB3, ZBTB41, PRPSAP2, RXRA, UVSSA,
TFAP2C, IFT20, HJURP, UTP4, FBXW7, WHR1, RC3H2, CFAP69, SRCAP, CACNB3, BRMS1, SUCO, CPSF1, DOP1B, DRG2, PDXDC1, TXNDC9, CCNC, TPMT, ZNF845, ACSL4, ZBTB42, EIF4G1, MROH6, TBXAS1,
ALG13, MAPT, ABI1, UBE2Z, AOX1, HAUS7, SEC22B, ZNF205, OCLN, NIPSNAP1, BRWD1, ANKRD46, SLC46A2, GUCD1, SCP2, CACNG4, PTK6, CLIC4, TRIM69, BNIP1, TMEM18, TBC1D22A, CDC34, MIOX, COX4I1,
TNRC18, TMEM184A, MYL12B, SDAD1, NEMP1, NDUFB7, VRTN, SNX8, RRM2B, IGSF9, MDM2, CHDH, PRKRA, TSC2, SFXN3, KRT18, MAB21L3, WSB2, UBOX5, RO60, ELK4, EIF2B4, BNIPL, ATP5MJ, ZMYND8,
NR1H3, ACIN1, GABBR1, HUS1, GRK6, ZNF221, C21orf58, ARL2, SMARCD1, WWP1, ZKSCAN1, ZNF331, GSS, GAN, ZMAT1, MDN1, C2orf42, CDK13, CCT7, TRAPPC8, DBNDD2, HNRNPH3, KDM3B, ATG7, ARHGEF10,
BHLHA15, MRPL15, GINM1, PDLIM2, RMND1, ZNF652, TRIM3, TERF2, JDP2, PRADC1, TIMM10, METTL2A, CCT8, PABPC4L, SERPINB1, PARN, PDE8A, SRP54, PJVK, EVPL, RASGEF1C, DGKQ, HSDL2, S100A11, PTMS,
ZBTB22, DAAM1, NUP43, GTF3C2, SLC1A5, IFT38, BORCS8, P4HTM, RPS18, SF3B6, FAM168A, ABI2, H2AC11, TRAPPC14, DMRT2, FCHO1, APRT, GGPS1, ESF1, TMEM181, TGFB1, SMIM14, CALHM3, ATAD2, ARHGAP32,
TSGA10, RPS12, LRRC37A3, COMT, FURIN, VPS13C, AUP1, DLGAP4, RRAGC, PMEPA1, TTC32, UBB, MRPL19, SCN4B, ABHD17C, SPPL2B, C12orf76, TMPRSS6, PLXNB1, MACC1, EEF1AKMT4-ECE2, PPP3CB, SUGP2, KRTCAP2, BCL3,
SCAF1, BCAP31, DAG1, POLR3C, KCNJ11, SMG7, PDCD6, RGS9, DSE, C1QL4, GTF2H4, C1orf21, MAP3K5, DHFR2, SH3RF1, VEZF1, STAT6, CDC42EP4, SNX17, RDH13, PLS1, ZNF213, GTPBP2, NDUFS7, FAM133B,
FAM117B, ALOX12B, BRI3BP, EMC7, TIGD6, EEF1AKMT3, SIRPA, OASL, IGFBP3, TMEM132B, ALDH3A2, CAMP, WWC3, PTPN7, NEMF, MIF4GD, ATF1, PRSS23, ATP5PF, COMMD4, FANCL, TLE3, FOXA3, VPS11, ZNF821,
AKAP1, NDUFAB1, MORN1, EFR3B, RBM22, KDM1A, LTBR, EXOC6, CP, MOCS2, GEMIN7, ZNF33A, MAOB, PPP6R3, CCNK, SPEG, SLC9A8, RIC8B, TUFM, TSEN54, SH3GL1, ZYX, SYT5, RGS20, U2AF2,
TMEM179B, FUBP3, PTCD1, FIBP, INO80B-WBP1, ZNRF1, C2orf76, ZNF740, EXD3, SVOP, H2AC7, C17orf75, ABHD2, TACC1, ZNF217, ORC4, RAB2B, MRPS18C, ASB3, GCH1, PPP6R1, LRRC46, YME1L1, ADARB1, DDX18,
MAZ, NHEJ1, ATXN1, PIMREG, LTBP4, LIPA, ENTPD6, MYD88, AFTPH, EXOC2, DCPH1, CFAP73, RARA, CFAP298, AASDH, MRFAP1L1, CCDC183, STRADA, MBD5, NRGN, COL4A2, ZNF239, NEO1, CYP3A43, METTL18,
PRRT2, FITM2, PPP4R3A, MAP1LC3B, RARS1, SOCS2, MRPL1, HEATR1, DCAF7, PPP3R1, CD81, AP5M1, MNAT1, C2CD5, AMD1, PCBD2, PCLAF, LIMA1, POFUT3, KCTD13, ATXN2L, ABCE1, HMGN2, IGFL4, PLA2G15,
CARMIL1, DHX33, MDH2, SHKBP1, MAP3K3, MRPL30, KDM1B, MED13, IGFBP4, USP42, ARL14EP, ATXN3, ATP2B4, CIC, SLC16A3, IKZF4, EFNA3, STOML1, SEMA3F, STAT1, POLR3G, PLAUR, BOD1L1, SH3BP2, TJP2,
SLC29A2, IRF2BP2, SPRY3, EHD1, MTMR9, ZNF48, SLCO4C1, SUSD6, ZBTB7B, PRKCE, GDPGP1, TTC39A, BOK, RBBP7, ZDHHC8, PRR3, MORF4L1, CCDC88C, TMEM101, TOMM40, DXO, ADAP2, RECQL5, ZFHX2, FOXA1,
DDX39B, CCDC57, WARS1, SLC8A2, NDUFS4, CIRBP, JUN, MTRES1, SEC14L1, ADPRH, PRELID2, COASY, SCRN2, PSMB6, DGAT2, FST, BRINP2, UHRF1, ARMH4, CCDC9, RABEP2, CRKL, RPS3, IP6K2, COQ4,
PSMD11, LRCH1, BLOC1S5, RPTOR, C2orf15, PSMD3, DOC2B, ARPC5L, TICAM2, ARL2-SNX15, ZNF106, WWC1, POLE3, IKBKG, FUT8, SULT2B1, TPM4, PRPF3, C5orf24, PTRH2, SMPD1, ENC1, PTRH1, TTC21A, ARNT,
HAPSTR1, ZNF570, RPLP0, TAFAZZIN, ACTN1, SYT12, ESYT2, YWHAB, ARHGEF16, ZDHHC12, KLHL27, TXNRD2, VEPH1, CILK1, KIAA0753, KRT23, XXYLT1, PTGES3, SYCP2, CLDND1, ZC3H18, CGRRF1, TTLL12, PTBP3, NINJ1,
PMAIP1, TMEM41A, RBL1, LSG1, ADNP, SMAD3, NBPF12, ATF3, RAB2A, NMB, ZSCAN9, AHI1, DNPEP, KDM5B, NOL3, HAX1, MBD6, KANK2, MCF2L2, RAD21, SNRPA1, TMEM161B, JRK, SIAH2, DCP1A,
GATAD2B, RPS20, RPL38, TOX4, BAIAP2, METTL15, SEC31A, FOCAD, MSRB2, ARHGAP11A, NAPG, TOB2, TMEM222, MB21D2, ALDH7A1, XKR9, CLN3, USP30, ID2, ORAI1, ANKEF1, PHLDA1, UBE2J2, PSMC2, GLI4,
THEM4, COPS4, MRPL40, SLC44A1, CTNS, MED4, CRYBG2, TAF11, TTC36, RAD52, SMIM15, RDH11, EPS8, FAM234B, SLC66A1LP, ZNF775, SLC7A8, LRRIQ3, RARG, PIAS4, EPCAM, STK26, TWSG1, TFRC, NBAS,
GATA6, USP37, NCBP3, LZIC, MAN2A2, PPP1R12C, CAAP1, OTUD3, MIDN, EPX, PXMP2, MEPCE, DAZAP1, MFN1, KLC2, KDM2B, FPGT, TDRD7, STON1, STAG2, PDCL3, FRMD4B, ATP6AP1, OLFM2, KDM2A,
EIF5B, SLC35A5, ZNF385A, OTUD7B, EXD1, ZNF787, CTNNBL1, CYREN, PRR14L, ERBB3, IDH1, RAB27A, ABHD12, MAP1S, NOSIP, SELENBP1, PTPN4, DEF8, ZNF394, TACO1, DBI, CLNS1A, HMGN3, BBC3, DNAH11,
DNAJC10, CSPP1, MTIF2, HDAC5, PLEKHH3, PLD1, RPL14, KRT80, PTDSS2, REX1BD, ZNF142, USP27X, SLC2A1, SNCG, HSP90AA1, ZFP62, SMARCD2, RAD9B, CNNM4, VGF, BTK, INPPL1, GSTP1, KLF11, ILF3,
POLE, DLC1, TPT1, UBA2, PPM1H, FOSB, AVPR1B, ZNF25, MN1, ATP1B1, EPAS1, NKTR, MCM10, ATG101, UTP6, ZMYM2, LUC7L2, MANEAL, LRRC27, MTA1, MRPL12, DOLK, KDM5C, SEMA4D, IFT88,
SLC25A18, ATP6V0A4, NUP107, HES4, AK9, ARMC6, CDIPT, SPATA2, TRMT1, RAC1, TMEM187, VAMP8, PAK1, ZC3H4, AFMID, CNGA1, TUFT1, COA1, MCM7, UNC80, HIVEP1, SPMAP2, HRAS, SLC25A36, H3C1,
THAP12, SPRED2, MLXIP, PSD4, DERPC, ERF, TCF25, GEMIN6, CFAP54, DPF1, CCDC126, ENTPD2, AKNAD1, RIMKLB, GNL2, WDR13, SCNM1, MBTPS2, LRRC1, TBC1D4, EIF3D, ZC3H12A, ACP2, FAM43A, PTCH1,
GNL3, RUVBL1, RPL35, PIERCE1, RASAL2, MAPK10, XYLB, TSTD1, NSUN5, ISLR2, TOR3A, ALAS1, MRPS2, STMP1, NOL11, TAF9B, SULT1A2, PRUNE2, FAM227B, C5AR1, CUL9, GLOD4, TIMM29, PSMC1, PUS1,
MIDEAS, DTWD1, ACTB, CDKN1B, STK32C, GBA1, HMGB2, NAGK, RPL18, CHTF18, FBXO4, NPLOC4, CMAS, PDSS2, ELMOD3, QRICH1, DPP9, NPAS1, VPS52, SUV39H2, EVL, CLPX, BRD2, MUC5B, TMEM87B,
ADGRG6, H2BC13, CYB561, ANP32A, HMGN4, ID1, PRIM1, ZNF446, LAMB3, AVPI1, CALHM2, TSC22D4, TRIP4, RPS8, BANF1, IL11RA, MTERF1, HEXB, MDC1, GINS1, STX8, DUS1L, ERBB2, VAMP2, ZNF696,
BICDL1, MATR3, SEC13, LIPT2, ZER1, KRT15, NFE2L1, OTUD1, NDRG1, CD55, SCYL2, OSBPL1A, RING1, TIMP1, HDLBP, DOC2A, HNRNPD, CA11, CA13, ZMIZ1, NOL8, SGMS2, PGBD4, MED12L, CDKN2C,
APOLD1, MEMO1, BCL2L2, PLEKHA4, DNAJC2, S100A16, MTAP, YTHDC1, IBA57, C19orf47, LARS1, HBP1, MARCHF10, PCDH1, FAM162A, RTF2, ZNF223, SH2B1, SOX2, BDKRB2, FIG4, TP53TG5, CSK, TPD52, LHFPL2,
DNAJC7, ZMYM5, ERGIC1, ANKRD28, DNAJC17, CASKIN2, RANBP2, ZFYVE21, PSMG3, MAP2K5, ZNF480, TECPR1, ANKRD40, PAK4, MCCC1, TBC1D16, VAX2, RPS26, AGFG1, PDE4DIP, BYSL, C1QTNF6, HIF1AN, NUCB2, RHOD,
EPN3, EIF4A1, ZNF589, MBLAC2, RNF207, PALS1, GPT, RAD23B, FAM107B, SFR1, CLIP4, S100A2, GDF15, LNPEP, INO80, COG8, LOC730098, DNAI1, SH3YL1, PER2, GAPVD1, ERLN, PRPSAP1, C5AR2, MGP,
TUBA1B, CAB39L, ZNF232, MME, PDZK1, TTC33, SAT2, ASH1L, IQANK1, EIF2D, DNAJC19, SLC11A2, PHLPP2, MARS1, EIF1AD, GVQW3, ENPP5, OBSL1, SHCBP1L, TMEM65, TEKT3, LARS2, SECISBP2, DAXX, COPS2,
SNX18, H1-2, HS6ST1, RNF115, VAV2, COA3, SCN7A, SGK1, NDUFAF3, ABL1, HOOK1, IER2, RASSF5, TMEM127, BSG, BAZ2A, VPS33B, PGLYRP2, RIOX1, CTU2, REV1, SMC1B, UPK3B, RLF, PBK,
KLK6, LAMP1, ZNF580, TMCC1, BCS1L, PRR15L, ECSIT, EIF4ENIF1, CCDC40, ELF2, AKAP10, PLCB4, EXOG, ZNRF2, SLC25A32, TRAPPC6B, CA12, NUF2, HSD17B1, CD276, POLE4, CNBD2, PPP1R15B, SKIL, ARPC1A,
SPACA6, GPRC5C, SCFD1, NRCAM, LRRC8B, FANCE, SENP7, ST3GAL4, SUGCT, TMTC2, ZNF567, VWDE, INTS4, RBBP5, DNAJB2, MED23, NUP188, PEX26, SMIM35, AJUBA, ZNF425, ZNF280C, CYP4F3, NDUFV3, CCDC97,
ATP6V0D1, HIBCH, CCDC174, SPEF2, CEBPA, SEMA3C, MCTS1, ADGRG1, PSMD9, UBALD1, ZNF786, NR2C2, TBCD, KCNK1, MPLKIP, INO80B, WDFY1, PFDN5, DNAJA2, ANAPC10, POLR3B, PGD, FPR1, KATNBL1, MMP16,
VPS53, PLEKHA6, LRP3, B3GNT4, ROR2, ZNF133, SLC36A1, BPHL, TEFM, NEK5, PGR, CNEP1R1, EHMT1, EMP2, FOXJ3, DLL1, CYP4F8, CYP4F22, TMPRSS11F, EEF1AKMT4, EXOSC6, ECI1, UBE2E1, PDE6D, PNRC2,
CAPRIN2, VPS35L, LACC1, KRT7, YTHDF2, ANO6, AQP3, ARB2A, ALG10, BACH2, PSMD13, GGCX, PPM1A, ABHD18, LAMA3, ABR, MARCHF5, PIGBOS1, AQR, KCTD9, SEPTIN2, NOXA1, ASB6, SNRPD3, TMCC2,
TAF1B, CENPT, DPY19L4, PAQR4, APOL2, CLN8, DHX35, SPAG9, UFSP1, ZNF76, NANOS3, SCO2, EIF4E1B, HIPK1, FNDC3B, AHCTF1, ARHGEF19, STK16, WWOX, RPL22, MOB4, GSE1, ZNF579, FAAP100, VMP1,
DAB2IP, ZNF692, ESYT1, FAF1, FRAT1, HSPA1B, KDM3A, PRDX1, THOC1, PKMYT1, KBTBD6, CBFB, PITPNM1, HDGF, H4C1, FOXN2, URGCP, KLHL20, SLC27A2, CDC42SE1, NEMP2, CFLAR, RFC5, NFE2L2, SRFBP1,
LYPD3, XPOT, DFFA, TMEM205, N4BP2L1, RPP38, CPPED1, ANKRD2, IL4R, FAM131A, SNAP47, CARNMT1, FKBP4, ULK3, DDX55, SMIM12, MAFK, NCOA4, PANK4, SH2B2, SP6, LFNG, ZNF263, IGFN1, MPRIP,
TNNI3K, TMEM210, LDHD, MYO15A, SNX5, TCEA1, VPS9D1, DTL, ARHGDIB, CD274, GOLGA7, GOT2, FASTKD5, CALM2, SYTL1, CIBAR1, KMT5A, RGS3, FRG1, SYCE3, PTMA, FAAP20, SEPTIN10, CLASP2, SMG8,
ATIC, RHOBTB2, TSTD2, DOK7, NUDCD1, RPS15, SLC35E1, HIBADH, RPS3A, DCAF13, GALE, LIPT1, CASP7, ATG4D, PSAPL1, KMT2C, NME2, UCHL5, CLDN7, VASP, CKB, SNAI3, SPOCD1, KLHDC8A, HPN,
RPP14, SNX11, ASTL, VPS45, PRKAG1, MTF2, THRB, RNF113A, GAPDH, ZG16B, LRCH4, FBXL5, TM9SF2, MUS81, RPL27A, NTAN1, EIF2B5, JRKL, FNDC7, ITGB5, PLK3, MRTFB, ZC3HC1, NYAP1, BAK1,
ERICH6, CCDC12, GRHL2, FFAR2, THRAP3, SYT8, POLR1H, ERN1, SACK1A, N4BP3, RRP15, ZNF592, CAPS2, METTL1, STK17A, ZSCAN25, KYAT1, RTKN, MRPL3, RAB25, MACIR, SUPT5H, MYADM, SHOC1, RHOBTB3,
SERPINB8, DNMBP, RICTOR, RBFA, F8, MAFB, SAAL1, CCNDBP1, CALM3, PRKCD, CDK5RAP2, AHCYL2, COL1A1, MCRIP2, SOST, HES1, METAP1D, MATCAP2, GNL1, ATXN7L1, OVOL1, NAALADL2, ARNT2, GXYLT1, FNDC11,
ATF6, SYT7, PTP4A1, PTP4A2, FMN1, SLC15A3, SCGB1D2, ALCAM, RBMX, TK1, BTBD1, UBE2Q2, IRX2, GPR158, CD63, TNFRSF18, SMAGP, PIKFYVE, RBM15B, COPS5, LTO1, FBXO31, DNAH7, PYROXD2, MYEOV,
OLR1, ITGB8, DBF4B, EEIG1, RRS1, GOLPH3, PTGES2, MB, PFN2, CASTOR3P, CORO1C, AMMECR1L, GALK2, RNF19A, SLC25A13, FRMD6, RPL5, ASPG, USP38, CBR1, LGALS8, MAP7, SELENOH, HLTF, PCYT1A,
RAB20, SNX15, OSBP2, CREBZF, NR1D2, TJP1, TRUB2, SLC9A1, UMODL1, HLCS, SNRPB2, STMN1, UQCC1, ODAD1, TRIM37, NUP54, AKAP9, SIRT6, RPL36A, GORASP2, ZNF672, CHP1, SPIN4, TBCB, RBM19,
DHODH, ZCCHC24, CALM1, MRPL24, METTL25, RBBP8NL, ZNF185, IDE, CSTPP1, DNAAF11, RWDD1, KLF3, RNF185, PARP14, HSPA1A, NFIA, DNAAF5, TUBA1C, TMEM167B, YJU2, AUNIP, PSMB7, LYRM9, ARHGEF1, ZNF721,
TPRKB, NFIB, TRIM2, PKP4, GMPR, NEU1, PLEKHM3, POLDIP3, FIRRM, KIAA0586, MYCL, NOP16, FAN1, STAU2, AP4M1, RBIS, TUBGCP3, ZNF395, ZNF839, GRHL1, RNF39, C18orf21, ALG10B, TVP23B, FAM13A,
BHLHE40, IFTAP, NBN, NDUFA9, SAC3D1, TRAPPC5, CCDC82, NR2F2, RAB6B, DBN1, ADRM1, CNOT9, GNPNAT1, MISFA, PRLR, SRRM2, NUP153, SYT1, NHLRC3, EIF4A2, BAZ2B, TOMM6, YWHAZ, CCDC107, RPL10,
ACTR3, WDR44, PHKA1, NR1H2, ENY2, MRPL18, RAB3D, H2BC17, SIN3A, NVL, TRAF6, NEDD4L, MTERF4, SETD1A, ZFAND4, DNMT1, OXR1, IGF1R, CD8A, SETD3, SEC22C, CUEDC1, GLO1, MAF1, PDE1B,
REPIN1, ARID5B, FKTN, DDX6, ZNF3, RPS29, RPS17, KMT2A, PPIB, MAN1A2, CAND1, ENTPD8, LRRC59, GJA3, NECAP2, ANKRD11, TTC5, RSRC1, COIL, PSMF1, ISG15, KCTD11, TMEM164, DNAJB12, ZNF276,
FYTTD1, RBM28, SELENOM, ATAD3A, ETV3, FRS3, KANSL1, KNOP1, SERTAD2, UBE2Q1, KBTBD4, SIVA1, CPEB2, SEPSECS, HERPUD2, HMGXB3, TRAM2, CTDSP2, HCN3, FHIP1A, AKAP3, SMARCC2, RAB5IF, IFT43, SHBG,
PLAC1, SRSF5, LYSMD1, SLC9B1, TOR1AIP1, KLK13, ZNF354B, LRRC8E, MOV10, SLC6A6, RNF216, BCAS4, OPA1, NMRAL1, VKORC1, ARID1B, FAM228B, AAMP, SAMD11, NHSL1, WWTR1, ITGAX, MACROD1, SCN8A, ANKRD13B,
PDCL, MIGA1, GTF2E2, SH2D4A, BATF, SPOPL, TMEM79, SUGT1, XPC, USP2, SLC38A1, SRI, TOR1A, C6orf47, DHX34, CCDC106, HNRNPF, MCOLN3, STRN, KIZ, RHOC, AGFG2, RALA, LRSAM1, SSBP1,
ZNF860, TMC8, ARRDC1, RASSF1, ZCCHC12, LAS1L, MGRN1, TUBB2A, RPS16, MYORG, GALNT10, PHKG2, HEBP2, PIK3R1, TBC1D10A, ZNF350, WDR43, TBC1D30, LIN7C, EOLA1, EPS8L1, DHX8, TIMM9, ANXA4, NCBP1,
MZT2A, SPPL3, BMI1, MAP3K1, CHRM1, MNT, TRAV13-2, PRSS35, KMT2D, NAB1, MRPS23, ZDHHC17, ACKR3, IPO11, FAM178B, TIPIN, DCAF4, NPDC1, OSBPL2, EDC4, ATP1A1, POLG, PEX3, H2AC25, CUL3,
HSPA9, NEURL1B, CDYL, SPATS2, ARF3, ATP6V1C1, YIPF2, RBM8A, THOC5, EEIG2, TMEM52B, RMDN2, INTS5, NDUFAF5, EML6, CPSF4, RPL37, VPS29, WDR31, MEF2B, CREBRF, DYNLT2, BBOF1, FHDC1, CEP170B,
TMCO6, STRA6, VWA7, ADGRL1, ERCC1, BRAF, TMBIM1, VILL, IDS, KMT5B, SECISBP2L, MMUT, CAPS, STX19, PPP1R21, ZNF823, RPL36A-HNRNPH2, RNF103, ACADSB, CEP120, INF2, HAUS6, BLOC1S4, POC1A, MRPL35,
TSC22D1, GNG5, ACP1, ITGB1, EXD2, CDH26, TBC1D9, TLCD3B, ZNF572, ZNF165, TMEM37, MAG, CHST12, ZNF398, VAV1, USP3, TMPRSS13, HELQ, EFNA1, HINFP, C9orf72, ARL5B, DDX47, ADRA1D, FAM120B,
COPB1, GFM1, RNF224, CCAR2, TXNL4A, TOP3B, MRPL39, RINT1, CCDC122, AKT2, ZNF808, ZNF212, RABEP1, HSP90B1, C21orf91, CD109, KRTAP3-1, DNAJC27, CNOT2, TUBA1A, NFATC2, POU2F3, WDR70, TMEM52, CWF19L1,
ANKRD17, CACNB2, RHOT1, SH3BP5, UBE2I, TMEM170B, HK1, PIP5K1B, PPDPF, TRAK2, ZNF282, DLX4, SDHAF1, RPL26, CLDN12, KPNB1, LMO4, ZNF148, PPFIA3, NRG2, ZNF280D, ELAPOR1, MCAT, POLR2D, STX10,
MET, OSER1, HIC1, DEPDC4, MIOS, TRPV3, CLASRP, IL1RN, MASTL, NRP1, ZNF750, CIZ1, KCNIP2, USPL1, COPS7B, GSTO1, DPH6, H2BC4, VPS72, ING5, ZBED11, STXBP1, HRK, PALM2AKAP2, DOCK5,
TNK2, XTBD1, DNAJC22, MFAP4, TPRA1, SRGAP1, RAD1, NCAM2, TOM1L2, PLXNB2, SPAG8, PPM1L, OAZ2, KDM5A, BBLN, GPR157, SSBP2, CMTR1, EHD4, GSTCD, MRM3, CERS2, CLCF1, ZNF318, DCAF11,
NIBAN2, GAREM1, TSC22D3, SYNE1, PPP1R9B, TREX2, HIP1R, EMC8, ANKRD24, HSPA1L, TGFBI, CLK1, MRPL58, YDJC, TET2, MFN2, SNRPE, STAT3, KDF1, FUNDC2, SMPD3, ANKS6, B4GAT1, PANK2, SPAG1,
OAZ3, CENPW, TP53I11, PEMT, NDUFAF1, CRIPAK, HELZ2, CMC2, EXOSC3, CORO2A, EIF3F, ACER2, GOLT1A, CASP9, HSPB1, RRAS, ZNF335, PRKRIP1, CD99, KCTD3, NIP7, PLEC, ARHGEF26, POLR2I, CACUL1,
MYO18A, ARMH3, ARID2, MCEE, DBP, CTSD, AKNA, SLC9A2, SLC30A6, EDEM1, DPY19L1, TOM1, ZBTB40, APOBEC3B, DALRD3, USP1, SCNN1A, CCN5, LMX1B, RAD50, RALGDS, LHX6, SIRT1, GREB1, CHMP3,
ERMP1, NXN, FAM110C, OLFM1, ADIPOQ, ADSS2, PNKD, TMEM242, DHDDS, MYO1C, TMEM238L, CREB3, PHC1, AOPEP, THADA, PISD, VPS51, GTPBP10, CRIP2, IRF2BPL, EPOR, ESYT3, STARD10, NMNAT1, SLC3A2,
RANBP1, NSUN6, SIRT3, NDUFS3, UTP3, CITED2, AP3S2, HNRNPL, MAML3, TYMS, TRIM56, PCNT, MLST8, ITPR1, TPK1, ZNF410, AP4E1, DDX20, AGK, AKT1, CANT1, ZNF281, ATP13A4, MIX23, MRPL10,
SYDE2, BRI3, FZD1, MARK4, SNX30, SERAC1, MOB3C, CPSF6, ANGEL1, DNAJC16, METAP2, CDS1, FKBP9, AREG, LZTFL1, CAPN8, TFF1, DCDC2, HAGH, FAM3C, TMPO, MED20, TACC3, NHERF2, JUND,
FRS2, TARS1, RPA3, PA2G4, PIGQ, ZRANB2, ZIC1, CLPTM1, CLDN6, ZKSCAN8, G6PD, UQCC6, STK4, SPOP, ILK, PEX39, FZD8, CHTF8, MDP1, SSH3, NFKBIZ, NEBL, DHDH, CRCP, ZBTB7A,
PIGG, SVIP, MBLAC1, SRSF4, ST8SIA6, CAMK2D, GCC2, CTSB, CASZ1, HAS2, CCDC59, ERO1B, IDUA, ARHGEF4, ORC5, SLC24A3, PLEKHB1, CRYZL1, TMT1B, PLCXD1, FBXO34, PAXBP1, ATN1, AAR2, ESRP1,
TAF8, ZNF644, ATP8B1, PTGER2, HIRA, IER5L, JMJD4, MYCBP2, TXNDC17, DSTYK, SLC17A7, TTK, PKP3, TRPM4, ATP2A2, SLF2, PSMA1, JUP, TEX2, DIDO1, UBXN1, RTRAF, KIF16B, LLGL2, C8orf33,
ZNF16, MTA2, TRIM46, ZC3H13, KRAS, FNTB, KRT4, KAT5, SYNGAP1, TNPO1, DRC1, UNC13D, EDDM13, LACTB2, RAB18, SREBF2, EEF1D, NAMPT, UBE2L3, DHRS13, THSD4, TMEM144, ALAD, NFXL1, OGA,
TRABD2A, SNX12, RPL7A, GIN1, RAB11A, UEVLD, MFSD8, MLPH, DYRK1A, SCAP, PEX14, TOMM22, RPL12, UBC, NDUFA7, HMGB1, PCNA, VARS2, DIMT1, ZCWPW1, BCL9L, DACT1, ZNF641, RBM17, APOBEC3H,
CDC50B, SGK3, DENND4A, SERTAD3, PDZD7, NDUFA12, TMEM129, OSGIN2, ATP5MC2, FRA10AC1, OVOL2, TJP3, BAG6, JARID2, SSTR5, EVPLL, VSIG10, CHTOP, CCDC159, RPGR, TATDN3, NUDT3, EAPP, ETHE1, LHX2,
TEDC1, BDKRB1, AIFM1, SEMA6A, RNF32, GTF2H5, PEX13, HROB, GSDMA, NOL7, GPR146, CDK9, TSPAN10, NDST2, UPK3BL1, HRCT1, RUFY1, TRDMT1, RBPJ, COQ8B, PKD1L2, ZNF581, HDGFL3, ASCC2, STX16-NPEPL1,
UNK, EIF5, SDR16C5, PATZ1, TFPI2, TMPRSS2, COX7A2, SOX12, PARP6, GOLGA1, MRPL38, MPHOSPH10, RTN4RL1, KCNG3, PKN3, SEC11A, SERINC4, FAM47E, POGZ, CEMIP2, RABAC1, C12orf57, SAR1B, RNF43, RBM47,
ME1, REXO4, OTUB1, SRRT, PLEKHG2, TMPRSS4, SNRPB, WDPCP, IL17RB, MRPL9, TPRG1, EEF2, PRRG2, YBX1, DIAPH1, SIL1, TBL3, PRR15, SP4, IRX2-DT, NSFL1C, TRAF7, CLK3, CEP131, CLPB,
ZNF225, PDZD2, EOGT, PTPN23, LMNA, PLD3, PRKCH, RSBN1, TNFAIP1, ABHD16A, DLG5, ATG3, TARS2, F7, SYS1, SEPTIN1, HNRNPUL1, ATG16L1, AXL, DGAT1, SUPT16H, SEMA3B, FOXK2, RNF212, HJV,
SYNPR, NPPB, GLUL, MALL, GATAD2A, H3-3A, TBL1X, CCND3, SP1, FBXL9P, SSX2IP, COX5A, ATG12, TCHP, DNASE1L2, EOLA2, NACC1, GCLC, SEMA4B, ST3GAL1, RTTN, POLD3, TMEM91, PBX1, RBM39,
IGHMBP2, CFAP276, SPHK2, ARHGEF12, ATP12A, RAB11FIP1, LMAN2, MPIG6B, SLC45A4, CNTD1, SMIM29, EIPR1, EPHA6, TMEM170A, BCDIN3D, APC2, KIAA1217, ZDHHC21, FBXW8, TBX2, UFL1, EPB41L1, ZNF75A, BANK1, BEND6,
TFAM, PUS10, SNAP23, MRPL46, ALDOA, RMND5B, UBA52
